Organism: Schizosaccharomyces pombe
Source: Gene Ontology annotations
Aspect: cellular component
Evidence codes: EXP inferred from experiment; IBA biological aspect of ancestor; IDA direct assay; IEA electronic annotation

Genes annotated directly (4):
- acr1: part of, IDA PMID:18362178
- rrn10: part of, EXP PMID:12490702
- rrn5: part of, EXP PMID:12490702; IDA PMID:18362178; IEA; IBA
- spp27: part of, EXP PMID:12490702; IBA; IEA

GO term: RNA polymerase I upstream activating factor complex
A complex required for the transcription of rDNA by RNA polymerase I. In yeast the complex consists of Rrrn5p, Rrn9p, Rrn10p, histones H3 and H4, and Uaf30p.
Identifier: GO:0000500
Synonyms: RNA polymerase I upstream activation factor complex; UAF
Parent terms: is a RNA polymerase I transcription regulator complex
